Organism: Mus musculus (genes given as human orthologs)
Source: Harmonizome dataset Allen Brain Atlas Adult Mouse Brain Tissue Gene Expression Profiles
Set type: tissue
Association: gene-tissue associations by differential expression of gene across tissues
Measurement: gene expression by in situ hybridization

High expression (1181):
ZNF787, RPTOR, GAB2, SMAD5, ACOT2, IFT140, SYNE1, C1orf21, CDKN1B, PRAG1, FGF7, FAR2, NAV2, RICTOR, FDXR, PPFIA1, PPP6R1, EMC7, LHPP, NAT8B, XRCC1, SOX15, CEP120, PALM, BCAR1,
MANBA, ZNF445, TJP2, G6PD, MAPKBP1, DAP, KCNT1, CUL3, ELOVL2, PRKG1, GPR180, CASQ2, PALS2, PCBP4, IMPDH1, CNTN6, RIMS2, CHML, SPRY3, AFF1, MRGPRX4, APH1B, PIEZO1, EXTL2, MRPL9,
FOXK2, B3GALNT2, KITLG, APPL2, WFDC5, CADM3, PCSK6, THRAP3, SYBU, PREX2, POLR3K, MAZ, MPZL1, PTPN22, TSPAN11, CNR1, CYTH3, MEX3C, B3GNT5, GAREM2, LIN28A, PSPC1, THEM4, BTBD3, PDE5A,
ITPRIPL2, ARHGAP31, DRG2, PPDPF, HK2, PAXBP1, PTPRM, HEPACAM, KRT27, CALHM2, FOXP4, DIPK2A, FAM78B, EFHB, SLC41A3, CCL3L3, PCDHAC2, TCP11X2, UAP1L1, SLC9A3, MTCL1, PDHX, ZNF616, PI16, HIPK2,
VPS13B, MYORG, PAQR6, MAP3K14, TMBIM1, SMG1, SVIL, GPR160, CEP76, NWD1, TREH, LRIG1, ARHGAP5, PTPN13, INPP5E, GIPC2, CASQ1, RO60, PSCA, TMEM94, TBX3, SFR1, RNF111, EHD2, CHERP,
KCNIP1, OPN3, LRRC20, ABLIM1, SRSF11, TRIL, ZNF777, UBASH3B, GPR63, CDC42BPA, IDE, ABCG1, HOMER3, TMEM47, HERPUD2, METRN, VPS37D, GDPD1, KRABD3, RNF19B, TOMM40L, THAP12, ST8SIA5, CKAP4, NPAS3,
PMM2, BRPF1, SYNDIG1, CDC42EP4, ERICH6, DGKZ, DCUN1D5, EN2, PTCHD4, IER3, RAD9A, PCED1A, MROH9, HDAC8, ACSBG1, RRP1B, LAMTOR3, LRRFIP1, CEP126, CHN2, TMEM64, PPP6R2, WNK2, STRN3, TMEM109,
POGK, UQCR10, ASTN2, ORAI3, DUSP10, TEX261, KCNC1, MPEG1, LCAT, RXYLT1, DPP6, CEP72, CBLL1, CDON, LOC100507656, SLC4A4, ZC3H7B, CYP4F12, EXPH5, NTM, PSD2, PRSS57, PPP1R17, SUZ12, KCNK10,
ALPK2, NEUROD2, PEX13, SLC66A2, SNRNP200, ITGB1BP1, INTS11, RDH11, GRIA4, PTPRZ1, JMJD1C, SRI, LRRK1, LXN, TFF1, RELN, TTLL5, LINGO3, TMEM41A, SLC35C1, SLC1A6, ARAP2, LGI4, PCP2, COXFA4L2,
MCC, GIT2, JUP, CTHRC1, PLEKHD1, PIGK, GRID2, EDNRB, NEUROD1, ATP2A3, HSD11B1, VMAC, RMND5A, INPP4A, CLDND1, CRTAM, TRPC3, ERC1, ARHGAP26, PKP3, CERK, HTR1B, DPF3, GSAP, ACKR1,
DGKD, GNG13, PHC2, PIK3CA, ODF2, ZNF775, TACR2, PRDM16, PTPRR, ZDHHC14, TREML1, IGLON5, ARAP1, SNRK, TIMP4, KCNN3, FOXO3, LHX1, SLC7A8, KCTD2, ASRGL1, HBEGF, RCOR2, MMP24, SLC25A18,
ZIC4, SEC61A1, MAN2A2, ST3GAL2, SAXO5, PTPRA, LGR4, ARFRP1, HAUS5, PLXDC1, ZNF219, RPRD1B, MPIG6B, UNC13D, ZBTB44, SRD5A3, CXCL14, TRIM29, STK17B, PAGR1, PXK, SLC35D1, GPR37L1, RAG2, HOPX,
PPARGC1B, RBL2, PHACTR4, KCNA6, CHD7, GALNT13, PFKFB4, ZRANB1, LIPN, ARFGAP1, SFXN5, TNC, HES3, MYBPC3, PITPNM1, SPTB, CBLN1, SEPTIN2, ROBO3, SYTL3, GLI1, FMOD, FAM107B, RAF1, FOXF2,
RMDN3, DAO, SLC35E4, CAMKK2, CALB2, GTPBP10, THOC2, ZNF32, MLPH, MPP3, RAPGEFL1, FNIP2, PAPPA2, NR1I2, RPS6KA1, NEXN, KMT2A, LRCH1, CRYGB, HIF3A, SYT12, GDF10, GRIK2, GBP2, ANO6,
PDP2, SLC25A40, IER3IP1, DNM3, COX17, MTSS1, MLLT6, MYEF2, ARRB1, SMOX, UBL7, RAB43, THOC7, RADIL, PEPD, WIZ, PLP2, LRP8, TLNRD1, PRMT2IP, GSKIP, PATJ, LURAP1, SMARCD2, MARS2,
CNTLN, RIMS1, POLR3GL, CEP295NL, ABCD3, CBLN3, DUSP5, NRG2, RGS8, MTCH2, CCDC28B, CNBP, LALBA, CRHR1, NHERF1, THSD7A, PHF5A, SCN2B, SLC9A5, NUMB, CARD6, RFX4, ATXN7, IFTAP, COL5A1,
ASPH, ERRFI1, SCRN1, PPM1B, DIDO1, CELSR1, FAM107A, VGLL3, RGL3, TMEM260, EPPIN-WFDC6, NTN1, TOM1L1, PLPP6, ATN1, AKT2, PIM1, ZBTB37, SERF2, CCDC71L, FCGR1A, CDH22, JRKL, IGFBP5, MYOD1,
ZIC1, HECTD4, PROK2, TMEM132A, DIRAS2, ZP1, CORO2B, BTBD1, HPCAL1, EEF1AKMT1, ACTL7B, SLC1A3, SLC6A1, ZNF175, NREP, FGD3, TRIM10, A2M, MGAT2, NEURL1, KCNIP4, SAPCD2, QRSL1, NSL1, RNF112,
SHANK3, THEMIS, IL16, TSPAN9, BDKRB1, AKT1S1, DIPK1B, TLE3, TST, ADAM11, KHNYN, TSPAN15, SAT1, MRTFB, SLC22A4, NYAP2, PDE9A, HTRA1, ETV1, GRIN2C, ITCH, DNAJC3, TBKBP1, MAX, ZBTB46,
OPRD1, DEGS1, HMGCL, ZFPM2, DCK, ROCK1, POLR1B, FABP2, TMEM89, MNAT1, CDK5RAP2, RNF43, MYBPC1, DGCR2, KIT, FAAP100, TMEM201, ZNF687, PDCL, NEK2, GPR15, HCN4, EXOC6B, GPR137C, LY75,
MRPL53, RAB5IF, CALU, PHF3, UBE2L3, SIX2, STAC, PLA2G2F, GPD1, GBF1, PRPF38B, LIN7A, KNDC1, DOCK11, C14orf93, ELAVL3, CCDC137, LOC100505767, PHACTR3, PCDHGA8, POLE4, MIA3, FZD1, ATP1B2, TIPE2,
KRT76, MTUS1, DARS1, COLEC10, ZNF385A, DCAF6, ANXA6, ST8SIA2, PROP1, PCDHGB4, ALS2, TBC1D22B, SELENOS, FOSL1, HEATR5A, GOLGA7B, EDEM3, UPK2, RAB5B, TRIM3, MEGF10, SLC20A2, PLEKHO2, CFL1, CCNT2,
TMX3, PPP1R16B, GLDC, PIK3R3, SHISA6, WSCD2, DBNDD2, SKI, TUBB3, CRKL, IPO5, EBF1, NLRP10, UNK, SETD4, PARP6, AP1AR, DUS3L, P2RX4, C18orf32, RUNDC3B, PCGF2, VSIG10, RAB21, CDH18,
PTPRC, BIRC2, INPP5A, LCORL, ARHGAP20, SRGAP2, MRPL49, BTG1, MMP25, RPS6KB2, DYNLT1, TOLLIP, COL27A1, BMPR1A, PSEN2, MIER1, GPC6, MS4A1, PTAR1, PES1, LYPD4, LAPTM4B, PRX, PCDHGA9, SPHKAP,
FAAP24, C1QTNF12, ZNF799, H1-0, BZW2, ZMIZ1, CDC42EP1, PLCH2, GRM4, DNAL4, ARHGEF37, KHSRP, VIM, IFNGR2, SPECC1, DOCK9, SMC3, UBN2, PAN2, LYPD5, GNAQ, IK, PPTC7, NEK8, PTPN9,
FRS2, VPS36, TEX2, PDX1, MAST1, PELP1, ADPRHL1, AGTRAP, LUZP2, PCDHGA2, GNA13, PRR29, CNPPD1, STRIP2, ZNF780B, MYO10, SERINC2, INTS12, GFOD1, MRPS25, PNPLA3, NHSL1, LSMEM1, CENPO, ATL2,
PIGS, RPRD2, GOPC, BCAR3, SPSB1, TMEM170A, MYADML2, USP28, PPT2, KLF3, NHLRC3, CENPN, CNOT4, FANCC, SNED1, CHD8, PHF8, BICDL1, AUTS2, ELOVL4, TMEM135, ZNF608, CDH15, NCK1, PHF2,
PCDHAC1, INPP5J, PWWP2A, CXXC5, SCFD1, PXN, SEL1L3, WNT3, SELENON, INPP1, CAPN10, CELF4, STAP2, TMEM145, EML5, ZNF710, SMC1A, PAX2, CBFA2T3, TERF2, NLRC3, NUMA1, ABHD3, FAM117A, PCDHGC3,
RAB3D, PIGG, SEMA7A, RAB34, ATXN7L1, ITFG2, SAMD8, PUM2, ZNF169, CFAP300, AIFM3, ECE1, GPRC5C, INSM2, NFIC, CD70, SRRT, OPTC, SESTD1, TXLNB, LATS2, RYR1, RDM1, TEP1, RNH1,
RELA, TMEM80, PLA2G2E, H4C16, CCNK, FRRS1L, CACNG7, TOB2, RALY, COMMD2, CSDC2, RASA3, ARHGEF26, MARCHF4, MNT, CAMK2B, GDF11, ANKRD53, HMMR, ZNF583, PYCR1, MUTYH, TESC, ARK2N, SLC7A10,
PAX6, RUSC1, ADGRG6, GRM1, CCDC90B, TIGD5, DDIT3, ZNF142, WDR20, SRSF9, SNAPC3, GNG5, HEY2, CATSPER1, CD37, ITGA3, PCDHGA3, FAM20A, TPST2, BOC, PRIMPOL, ZFC3H1, ICMT, RASEF, HNRNPL,
RNF182, ARHGAP33, CCDC88A, PRM3, VWCE, RIMS3, AMELY, WNT7A, PCDHGA5, CHGB, SNAI2, PCDHGB7, MESP2, HCN1, AQP4, SYCP1, ADAMTS4, INCENP, ANK3, KDM5C, PLA2G7, TTLL3, VAPA, AMT, KIF13A,
CREG1, RHOU, FCN1, AIG1, HIPK3, MRPL16, DVL2, DPY19L3, LRRC58, CNKSR3, PCDHGA1, NUDT13, MFAP3L, CA4, UBTF, AASDH, NETO2, SGPL1, HUNK, HNRNPLL, PCDHGB2, ELOVL6, CD300A, OR1L8, HOXD1,
CNNM1, SCNN1B, PCDHGB6, UGGT2, TMEM179B, ZNF717, ZFAND4, SPOP, PPM1D, MFSD12, PLXDC2, KY, MICB, YIPF3, LMNB2, COMMD7, TTLL4, HYLS1, SON, CDK17, PCDHGA4, PLPBP, TRIOBP, DVL3, SEPTIN1,
VPS9D1, DKK4, YPEL2, CD248, GAPT, CCNI, SRL, SHBG, GFY, HERC3, WHRN, RHOBTB3, GOLIM4, SRGAP1, ZIC2, RHOD, INPP5B, OSBPL2, TFCP2L1, TLCD3B, SH2B1, PCDHB8, PIGC, TFAP2E, LPO,
ZMAT3, CCDC92, GOLPH3, FOXK1, CLEC16A, CDIN1, RGMA, SMARCC2, SPATA46, DMRTC2, MTMR4, DMBX1, NCOA1, ECM2, SCNM1, ZBTB22, GDF2, RORA, IFI44L, RHBDL3, ZFP36L1, MOB4, SRRM4, SH2B2, ZNF266,
NOBOX, TAF1C, DESI1, NKAIN1, COQ3, NCOR1, ZNF346, DTX1, B4GALT5, SLC16A11, LOC390937, TM6SF1, MDK, USP43, TSPAN31, ZEB1, INTS6, MSI1, MLLT1, SOBP, SYNE2, TRAF4, PTPRB, AMER3, ZNF473,
CYP26B1, ORAI2, USP6NL, GJD4, CIB1, HYKK, BHLHA9, TYRP1, KCNG4, USP18, CABLES1, TATDN3, EXOSC1, ATF7IP, LHX5, SH3GL2, UBE2G1, PTPN2, MRPL3, PPP2R5B, CFAP251, ZNF521, TSPAN8, ATF5, PCLAF,
COPB2, NT5M, PCDHGB1, TCF20, SAP130, LFNG, CLN6, SVEP1, ADCY1, DENND4C, SAYSD1, OTUD4, DNAJB14, ID2, SLCO5A1, ZNF526, SEMA3A, DACH1, PCDHGA7, CST8, CAPN15, HNRNPM, CD200R1L, CLMN, AP1S2,
PRSS27, MGAT5, MIEF1, PON3, GFM2, TFAP2B, HOXC8, CABP4, POU4F2, CEP85, ZIC5, SUOX, KCNK13, NKAIN4, RAB33B, IBSP, KLRG2, DNMT1, BMS1, PHTF2, VPS33A, TRIM65, OR52I2, TAFA3, HSCB,
ADAMTSL1, POU2F1, CRTC1, MLXIP, VLDLR, DIPK1C, RHOT1, BRD10, TMF1, CTBP2, ATP13A3, RTEL1, DEF8, PRCC, VPS26B, MOS, FCGBP, KATNB1, YIF1B, CLDN5, SH3GL1, HK3, RSF1, RPH3A, CLCN1,
TNRC18, PRDX6, ANKRD40, IGF1R, PLEKHO1, MIPOL1, SNX17, NCAPD3, TMEM204, CDCP1, MAB21L4, OPA3, HNRNPH1, CKAP5, TMEM243, ROR2, ZBTB7B, SEC14L2, MERTK, VPS18, PABPC1L, AGFG2, CD79A, GRID2IP, CYP20A1,
MRGPRG, TUBGCP4, SLC12A8, STEAP2, SIL1, SIN3A, SLC5A12, BCL6, VASN, SLC25A46, PREX1, RBM20, PCCB, PHKG1, SYVN1, PIGT, SULT6B1, GAL3ST3, AATF, ITGA6, CACFD1, CIZ1, PPP4R4, PVALB, SHPK,
PRSS22, SPNS3, PHACTR2, TCOF1, CDKN1A, NFE2L3, IFT57, NPR1, BRMS1, NUP153, ZNF3, SALL2, GALE, SPIRE1, NUFIP2, C16orf95, STK36, INSYN1, INSM1, CA8, PEX10, SLC6A6, RNFT2, KMT5A, PATL1,
KCTD21, ZDHHC24, PSORS1C2, SKIC3, SKIDA1, HCFC1R1, RNF144A, PLXNB2, NECTIN1, SNX19, C20orf173, POLR2J, FCHSD1, PADI2, HSPA14, NEK1, HTRA3, ZFP28, LIMS2, SUN1, GM2A, SIAH2, SIK2, ARMH4, IL4I1,
DPP10, RPSA, GRAMD2B, KPNA4, PITPNM3, PDE1C, CACNB4, COL5A3, GLIPR1L2, CLDN18, COTL1, TMPRSS11E, DNER, SACK1D, RECQL, SIAH1, FURIN, GID8, CACNG5, DCTN1, CLDN12, BANF1, RABEP1, PLCB4, KANK2,
TMA7, TNFRSF13B, PROSER1, STXBP5L, KYAT1, CACNA1G, GSPT1, SLC25A19, NFYA, NUP188, OGG1, TRIM54, TMEM266, CNDP2, TM2D2, ZBTB14, MYH10, ZNF646, DNALI1, FAM185A, PPP2R2C, JSRP1, UGT2B7, RPP25L, MRPS15,
UNC5C, FUNDC2, SLC2A1, SERPINB9, RWDD1, SEC31B

Low expression (425):
HOMER2, SLCO1A2, HOXA4, NECAB2, DHX30, IL20RB, LNX1, FABP3, B3GALNT1, CALCRL, TTC29, MTIF2, DNAJC13, F2RL2, CORO2A, CD3E, NECTIN3, FDFT1, HTR2A, FLT3LG, LAPTM5, SPATA24, FABP5, EFL1, ARPC1B,
CATSPERZ, TOR1AIP1, RNF138, ATG16L2, GIMAP8, WDR47, LTO1, PCYOX1, PTP4A2, CDKN2C, CHEK1, OR8H1, GALR1, SAP18, NANS, SPACA4, PPP1R12A, ITGA2B, RALGPS2, ARPC5, GPR176, CYP8B1, MATCAP2, CMSS1, ARHGDIA,
CSTF2, C11orf97, MSLN, ARHGDIG, PAK3, TYW2, MORN3, ZNF474, RBM19, CDC14B, PPFIA3, SSBP4, ACAA2, KLHL21, TSLIG3C, LANCL2, CTNNBIP1, SWI5, TLE1, ATL1, PRICKLE2, LIPT1, PRKAR1B, TRPC5, TANGO2,
MS4A6A, WNT11, MYOCD, CA3, ATG4A, ADRB1, BSCL2, DUSP26, NRP2, BTLA, RCC1, SART1, SNAPC1, BRCA2, GABRB1, WDSUB1, RPS21, ITGA10, PAOX, TSEN34, PCGF6, RAB27B, ENTPD5, MEST, RPS25,
DKK3, TERF1, THOC3, SLC1A1, EVI2B, ARHGAP19, GABRG3, CAPS2, DRC3, CLDN1, SYN1, FBXO22, EXOSC2, KISS1R, CAMSAP1, BEND5, URGCP, CFAP418, BCKDK, PARD3, MINAR2, SNAPC5, NOL3, RPS28, LEPROT,
ADCK1, NSG2, PITHD1, NEK7, TXNDC5, UCHL1, FSCN2, FAM120A, FTSJ3, ZNF106, LDAF1, UGT1A3, L2HGDH, PDC, RAB9A, DNAJC8, WDR12, ZNF366, VPS54, PGM2, TCEA2, ENAH, CDH8, PSMA7, CSNK1G2,
MAP2K3, KHDRBS3, ZNF524, SEC24D, CETN2, KCNT2, SLC22A17, SLC6A7, ADAMTS8, APLP1, TMEM72, ATP6V0C, ALG14, PHKA2, PEX12, MC4R, NECAB1, KCNV2, C14orf180, PAFAH2, DBNL, BBOX1, EEIG1, DLG3, RGS4,
ACTL6B, CDC14A, SMURF1, OR2T6, PATZ1, PDE4A, TOMM20, APC, LRRC55, FADS3, GNG2, CEP170B, KHK, DSCAM, KISS1, ADGRG2, PRDM9, CFAP141, GAL, GPR45, LRIT2, SOSTDC1, CYP51A1, MRM2, STMN1,
PRC1, DRC1, ARPC1A, PECR, MYL6B, SLC16A5, ZDHHC20, CACNB1, CDRT4, RIC8A, POLR1H, SSH3, MARCKSL1, MYBBP1A, RPL5, OOEP, BMAL2, TUBA1B, ADCK5, ADAM33, CSNK1E, ANKRD10, GJB4, PCNA, GSTM3,
CA1, CREBRF, C5, ASPHD2, RIMBP2, MTAP, SNCA, FAR1, TMEM179, VSNL1, GNB2, ANKRD46, ARF5, RABEPK, CEP63, PLA2G6, DACT2, VWA5A, TBC1D14, CLCF1, ANKRD17, CLRN3, RABGAP1L, ATP1B4, FBF1,
EID3, USP11, STXBP6, POC1A, HNMT, HPRT1, FDPS, GPR61, DYNLL1, AMFR, SLC15A4, HEATR1, PDE1A, LEF1, PNOC, RPL35A, VILL, N4BP2L1, CD1D, THBS3, EIPR1, METTL27, DEDD, TCEAL9, CD2BP2,
PFN2, CHRM3, SCARB2, MACIR, TP53RK, RASSF7, NMT2, PRPF40B, ALDH1B1, EGF, MTF2, NDUFB9, RIOK3, LRP3, DENND4A, FUCA2, F8, ZBED5, HDAC3, SPATA16, NUDT1, ASPDH, RBM6, PIP4K2A, C10orf62,
SEC61A2, TOR1AIP2, OCRL, ASB15, RPS19, PTPRU, PDLIM7, CCDC32, HSP90AB1, ADD1, AGBL4, HGF, HS6ST3, CCDC184, LIME1, NXF1, ADGRA3, ARMC6, MMACHC, CNN1, RPS23, ZNF655, ERBB4, VWA3A, NDUFS6,
PLGRKT, ASH1L, SPEG, CNTN1, NETO1, TMEM125, TXNDC9, NRSN1, GPC1, PLD3, KLKB1, PARD6B, DDX42, PFKL, LAMP5, GNE, DNAJB8, MTMR6, SLC31A1, CDO1, L3HYPDH, ANGEL2, TSPYL5, MACC1, CAPN7,
FANCE, TRAPPC6B, CAB39L, HINT2, CDK9, PPIA, RAB44, S100PBP, TMEM176A, TNPO3, VIT, SLC6A16, PARVG, FOXJ3, RAD54L, PCGF5, CD80, PABPC1, DDI2, OR4C45, MUSK, EZH1, YIPF7, NVL, MEGF8,
RAG1, TUBB2A, DSG2, CPSF4, CYB561D1, PARP9, GALNTL6, ZC3H14, ECSCR, ZNF416, HNF4A, INTS10, AFF3, CNOT1, RALYL, UBE2E3, ARL5A, IL1B, NSUN2, QTRT1, TRAF3, RNF10, TRPC6, BPIFB1, TAF9,
MIA, POMGNT2, CFAP68, RPL23, DNAJB9, GABRA3, PTPN11, BEND7, WDR4, EPHA3, STRIP1, MED14, BNIP3L, KIAA1328, GALNS, RPS16, NTPCR, HERC2, ZBTB34, DDX39A, GINS3, ASCC2, MYL6, CR2, NCS1

Gene list: Lobules IV-V, granular layer
